Therapeutic Target Database, successful target

Drugs by highest clinical status
Approved: Ovine corticotropin-releasing hormone (modulator); Befunolol hci (modulator); Oxilofrine (modulator); Celiprolol hcl (modulator); Terbutyline (modulator); Guanadrel Sulfate (modulator)
Phase 3: Dabelotine (modulator)
Phase 2: AR08 (modulator)
Patented: PMID30124346-Compound-60TABLE5 (ligand)
Withdrawn from market: Etilefrine (modulator)
Discontinued in Phase 1: AIR-Epinephrine (agonist)

Class: GPCR rhodopsin
Synonyms: Adrenoceptor
Target: Adrenergic receptor (ADR)
